# Leptin signaling pathway

Organism: Homo sapiens
Source: miEAA, miRPathDB WikiPathways mature

microRNAs (144):
- hsa-let-7a-5p
- hsa-let-7c-5p
- hsa-let-7f-2-3p
- hsa-miR-101-3p
- hsa-miR-105-5p
- hsa-miR-106a-5p
- hsa-miR-106b-3p
- hsa-miR-1183
- hsa-miR-1199-3p
- hsa-miR-1225-5p
- hsa-miR-124-3p
- hsa-miR-1251-5p
- hsa-miR-125a-5p
- hsa-miR-125b-5p
- hsa-miR-126-3p
- hsa-miR-1268a
- hsa-miR-1268b
- hsa-miR-1273h-3p
- hsa-miR-128-3p
- hsa-miR-133a-3p
- hsa-miR-133b
- hsa-miR-135a-5p
- hsa-miR-138-5p
- hsa-miR-139-5p
- hsa-miR-141-3p
- hsa-miR-142-5p
- hsa-miR-143-3p
- hsa-miR-144-5p
- hsa-miR-145-5p
- hsa-miR-146a-5p
- hsa-miR-148a-3p
- hsa-miR-152-3p
- hsa-miR-155-3p
- hsa-miR-155-5p
- hsa-miR-15a-5p
- hsa-miR-15b-5p
- hsa-miR-16-5p
- hsa-miR-182-3p
- hsa-miR-182-5p
- hsa-miR-184
- hsa-miR-193a-3p
- hsa-miR-195-5p
- hsa-miR-196b-3p
- hsa-miR-199a-3p
- hsa-miR-199a-5p
- hsa-miR-19a-3p
- hsa-miR-200a-3p
- hsa-miR-200b-3p
- hsa-miR-200c-3p
- hsa-miR-203a-3p
- hsa-miR-204-5p
- hsa-miR-205-5p
- hsa-miR-2054
- hsa-miR-206
- hsa-miR-21-3p
- hsa-miR-21-5p
- hsa-miR-22-3p
- hsa-miR-223-3p
- hsa-miR-224-5p
- hsa-miR-23a-3p
- hsa-miR-23b-3p
- hsa-miR-27a-3p
- hsa-miR-28-5p
- hsa-miR-29a-3p
- hsa-miR-29b-3p
- hsa-miR-300
- hsa-miR-30a-5p
- hsa-miR-30c-5p
- hsa-miR-326
- hsa-miR-329-3p
- hsa-miR-339-3p
- hsa-miR-33a-5p
- hsa-miR-33b-5p
- hsa-miR-34a-5p
- hsa-miR-34c-3p
- hsa-miR-365a-3p
- hsa-miR-369-3p
- hsa-miR-3690
- hsa-miR-371b-3p
- hsa-miR-374b-5p
- hsa-miR-378a-3p
- hsa-miR-378b
- hsa-miR-378c
- hsa-miR-378d
- hsa-miR-378e
- hsa-miR-378f
- hsa-miR-378h
- hsa-miR-378i
- hsa-miR-3927-5p
- hsa-miR-422a
- hsa-miR-424-5p
- hsa-miR-425-5p
- hsa-miR-4261
- hsa-miR-429
- hsa-miR-4315
- hsa-miR-433-3p
- hsa-miR-448
- hsa-miR-451a
- hsa-miR-455-5p
- hsa-miR-4632-3p
- hsa-miR-4643
- hsa-miR-466
- hsa-miR-4675
- hsa-miR-4691-3p
- hsa-miR-4703-3p
- hsa-miR-4720-3p
- hsa-miR-4741
- hsa-miR-4789-3p
- hsa-miR-4789-5p
- hsa-miR-4804-3p
- hsa-miR-486-5p
- hsa-miR-487a-3p
- hsa-miR-492
- hsa-miR-494-3p
- hsa-miR-497-5p
- hsa-miR-520g-5p
- hsa-miR-542-3p
- hsa-miR-543
- hsa-miR-548e-5p
- hsa-miR-550a-3p
- hsa-miR-582-5p
- hsa-miR-584-5p
- hsa-miR-585-3p
- hsa-miR-625-3p
- hsa-miR-638
- hsa-miR-668-3p
- hsa-miR-6762-3p
- hsa-miR-6764-3p
- hsa-miR-6770-3p
- hsa-miR-6824-3p
- hsa-miR-6826-5p
- hsa-miR-6834-5p
- hsa-miR-6846-3p
- hsa-miR-6859-3p
- hsa-miR-7-5p
- hsa-miR-708-5p
- hsa-miR-7158-5p
- hsa-miR-7845-5p
- hsa-miR-7856-5p
- hsa-miR-874-3p
- hsa-miR-887-3p
- hsa-miR-892b
- hsa-miR-9-3p
- hsa-miR-9-5p
